Organism: Homo sapiens
Source: Enrichr library Virus-Host PPI P-HIPSTer 2020
Set type: human proteins that interact, or are predicted to interact, with a virus or viral protein
Resource: http://phipster.org/

Genes (56):
- APP (amyloid beta precursor protein)
- ARHGEF4 (Rho guanine nucleotide exchange factor 4)
- ATM (ATM serine/threonine kinase)
- B2M (beta-2-microglobulin)
- BAG3 (BAG cochaperone 3)
- BRCA1 (BRCA1 DNA repair associated)
- BRDT (bromodomain testis associated)
- CD8A (CD8 subunit alpha)
- CDK2 (cyclin dependent kinase 2)
- CSNK2A1 (casein kinase 2 alpha 1)
- DIAPH1 (diaphanous related formin 1)
- ELAVL1 (ELAV like RNA binding protein 1)
- ENAH (ENAH actin regulator)
- ESR1 (estrogen receptor 1)
- EVL (Enah/Vasp-like)
- EZR (ezrin)
- FASLG (Fas ligand)
- FN1 (fibronectin 1)
- GABARAP (GABA type A receptor-associated protein)
- GRB2 (growth factor receptor bound protein 2)
- GSK3B (glycogen synthase kinase 3 beta)
- HNRNPA0 (heterogeneous nuclear ribonucleoprotein A0)
- HNRNPA2B1 (heterogeneous nuclear ribonucleoprotein A2/B1)
- HNRNPA3 (heterogeneous nuclear ribonucleoprotein A3)
- HNRNPR (heterogeneous nuclear ribonucleoprotein R)
- HSP90AA1 (heat shock protein 90 alpha family class A member 1)
- ITGA4 (integrin subunit alpha 4)
- LILRB1 (leukocyte immunoglobulin like receptor B1)
- LRRK2 (leucine rich repeat kinase 2)
- NUCLEOLIN (nucleolin multifunctional protein)
- PFAS (phosphoribosylformylglycinamidine synthase)
- RB1 (RB transcriptional corepressor 1)
- RBL1 (RB transcriptional corepressor like 1)
- RBL2 (RB transcriptional corepressor like 2)
- RPL23 (ribosomal protein L23)
- RPS20 (ribosomal protein S20)
- SFN (stratifin)
- SFPQ (splicing factor proline and glutamine rich)
- SRC (SRC proto-oncogene, non-receptor tyrosine kinase)
- SRPK2 (SRSF protein kinase 2)
- SRSF3 (serine and arginine rich splicing factor 3)
- STAT1 (signal transducer and activator of transcription 1)
- STAT3 (signal transducer and activator of transcription 3)
- SUMO2 (small ubiquitin like modifier 2)
- TRIB3 (tribbles pseudokinase 3)
- TRIM28 (tripartite motif containing 28)
- TTN (titin)
- UBD (ubiquitin like modifier D)
- VARS1 (valyl-tRNA synthetase 1)
- VCAM1 (vascular cell adhesion molecule 1)
- YWHAB (tyrosine 3-monooxygenase/tryptophan 5-monooxygenase activation protein beta)
- YWHAE (tyrosine 3-monooxygenase/tryptophan 5-monooxygenase activation protein epsilon)
- YWHAG (tyrosine 3-monooxygenase/tryptophan 5-monooxygenase activation protein gamma)
- YWHAH (tyrosine 3-monooxygenase/tryptophan 5-monooxygenase activation protein eta)
- YWHAQ (tyrosine 3-monooxygenase/tryptophan 5-monooxygenase activation protein theta)
- YWHAZ (tyrosine 3-monooxygenase/tryptophan 5-monooxygenase activation protein zeta)

Gene list: Human papillomavirus 17 early protein (gene: E2)
